Vascular endothelial cells in Kidney
Homo sapiens, Enrichr library Descartes Cell Types and Tissue 2021

Set type: marker genes of a cell type
Resource: https://descartes.brotmanbaty.org/bbi/human-gene-expression-during-development/

Genes (101):
RBP5, GALNT15, CALCRL, ABHD12B, NR5A2, THSD1, MADCAM1, KANK3, ACKR5, STC2, EFCC1, CEACAM1, NTS, CASP12, ECSCR, GABRD, MIR126, SLC5A4, RNU1-47P, CARD10, ASIC2, GUCY1B2, DDO, GPM6A, ARHGEF15,
GPR4, BCL6B, CLEC1A, DISC1FP1, BDKRB2, ULBP2, NRP2, MMRN2, PRB1, TIE1, ANKRD36BP2, MALL, RAET1G, FCN3, CDH5, FAM167B, CLEC14A, CIMAP1D, KCNIP4, QRFPR, GPIHBP1, RP1, MSX1, HSPD1P16, DIPK2B,
EPHB4, MMP25, SSUH2, CYP26B1, TMEM88, LHX6, ULBP1, TCF15, LRRC70, C2CD4B, EXOC3L1, CCL14, PTPRB, RAMP3, ROCK1P1, SOX17, PPP1R13B, SELE, NOS2, RFX8, DYSF, ADCY4, RPS26P43, CCL16, RPL29P30,
PIWIL1, ESM1, SPAAR, SP6, SHE, TCIM, STAB2, ADGRF5, SV2B, SHANK3, NOS3, GIPC3, MAPK11, MIR4454, TBC1D21, VIP, CLVS1, NOTCH4, SFTA2, PREX2, KCNC4, PRND, FAM110D, FUT1, ADGRL4,
SYBU
